# hsa-miR-1273g

Organism: Homo sapiens
Source: Harmonizome dataset TargetScan Predicted Conserved microRNA Targets
Set type: microRNA
Association: target gene-microRNA associations predicted using conserved miRNA seed sequences
Measurement: association by computational motif search

Genes (182):
SLCO2B1, LMAN1, CCDC3, USP34, ARID4A, CDK8, PLXDC1, CAMK2B, CAV2, DTX4, EDARADD, SINHCAF, LZTS3, MRRF, DICER1, RBMXL2, COL12A1, DUSP4, HTR2C, TAF5, PDPK1, MIPOL1, CALD1, CCDC17, LRP5L,
FAM120A, FOSB, NLK, CEP44, PLPP3, ZIC1, MXD3, ZKSCAN1, MYT1, TYW5, SMURF1, SLC44A2, LRRTM4, HNRNPA2B1, SLC41A2, ERLEC1, KREMEN1, NKRF, CORO2A, TNFRSF12A, FBN1, DPP3, CAMK2N2, ATG14, SLC30A5,
METTL8, UBTF, WNK4, TRAK1, DCLRE1C, NFAT5, SEMA6B, SYVN1, HARS1, DAG1, TXLNA, ADAMTS3, CREB5, NKIRAS2, MEIS1, FXR1, GRSF1, EFNB1, TMEM115, KAZN, TP53INP2, PHYHIP, SHMT1, TAMALIN, PLOD1,
SLC25A23, TGFBR3, AKIRIN2, POU4F1, LCLAT1, BNIP2, UBE2Q1, CADM2, CEMIP, LASP1, SLC25A4, PTPN14, DUOX2, ZC3H6, BAZ2A, CXADR, ZNF654, PAX8, DNAJA2, MAP3K8, LRP8, ZNRF3, GORAB, SLC19A3, WDR5B,
SPRY1, NR3C1, TUBD1, GLUD1, TMEM132B, DDX3X, SMOC2, SLC25A13, ZBTB7A, CYTH3, RTKN2, ADAM12, PFKFB3, ETV6, ZBED4, HTRA2, FBN2, PBRM1, RBSN, SLC2A1, SIRAL2, SOX4, JAG1, ZEB2, CFAP263,
SPTLC2, ZC3HAV1, H3-3B, TET1, TXLNB, WIPF1, ETV3, BACH2, CCDC142, SLC39A9, MBNL1, SLC7A14, MPRIP, FOXP4, LYRM2, LRRFIP1, RFFL, SOCS7, DCUN1D5, LRRC8E, HNRNPUL1, GATC, SENP1, ZBTB4, ZNF618,
CACNG2, TP63, DTNA, SPRY4, DNAJC5, SMCR8, SYNPO2, CADM3, SETD7, NHSL3, LRRTM3, LPP, OXSR1, BNC2, CALU, RRP15, YAF2, OTUD7B, RASSF8, CNOT6L, GREM1, IL6ST, FRMPD4, FZD5, RNF44,
IL17RD, IPCEF1, ZDHHC9, RPS6KL1, AFF2, TET3, IRGQ

Link: http://www.targetscan.org/cgi-bin/targetscan/vert_70/targetscan.cgi?mirg=hsa-miR-1273g
